GO term: sensory perception of umami taste
Species: Mus musculus
Database: Gene Ontology annotations
Description: The series of events required to receive an umami taste stimulus, convert it to a molecular signal, and recognize and characterize the signal. Umami taste is the savory taste of meats and other foods that are rich in glutamates. This is a neurological process.
Identifier: GO:0050917
Synonyms: umami taste perception
Parent terms: is a sensory perception of taste
Aspect: biological process
Evidence codes: IBA biological aspect of ancestor; IEA electronic annotation; IMP mutant phenotype; ISO sequence orthology

Genes annotated directly (7):
- Tas1r3 (taste receptor, type 1, member 3): involved in, IBA; ISO; IEA
- Itpr3 (inositol 1,4,5-triphosphate receptor 3): acts upstream of or within, IMP PMID:17925404
- Rgs21 (regulator of G-protein signalling 21): involved in, IMP PMID:29701767
- Gnat3 (G protein subunit alpha transducin 3): acts upstream of or within, IMP PMID:12379596; IMP PMID:15342734
- Tas1r1 (taste receptor, type 1, member 1): involved in, IBA; ISO
- Calhm1 (calcium homeostasis modulator 1): involved in, IMP PMID:23467090
- Gnat1 (G protein subunit alpha transducin 1): acts upstream of or within, IMP PMID:15342734
